Organism: Mus musculus
Source: Alliance of Genome Resources curated wild-type expression (part 7 of 10)
Aspect: anatomical structure

Genes expressed here, continued:
- Nr3c2: (TS27, RNA in situ) PMID:15618518; (TS28, western) PMID:11338179; 3 more
- Nr4a2: (TS28, immunohistochemistry) PMID:24496614; (TS23, RNA in situ) PMID:16602821; 2 more
- Nr6a1 (nuclear receptor subfamily 6, group A, member 1): (TS28, RNA in situ) PMID:15226823; (TS28, knock-in reporter) PMID:24194600; 1 more
- Nras: (TS28, RNA in situ) PMID:16602821; (TS28, knock-in reporter) PMID:24194600; 1 more
- Nrbp2: (TS28, knock-in reporter) PMID:24194600
- Nrcam: (TS22, RNA in situ) PMID:14681479; (TS27, immunohistochemistry) PMID:11329126
- Nrep (neuronal regeneration related protein): (TS28, RNA in situ) PMID:16602821; (TS23, RNA in situ) PMID:16602821
- Nrg1: (TS26, RNA in situ) PMID:9342050
- Nrg3: (TS28, RNA in situ) PMID:9275162
- Nrg4: (TS27, RT-PCR) PMID:29317193
- Nrgn: (TS27, RNA in situ) PMID:20693275; (TS28, RNA in situ) PMID:20693275; 1 more
- Nrgnos: (TS28, RT-PCR) PMID:20693275
- Nrip1: (TS28, RNA in situ) PMID:16602821; (TS23, RNA in situ) PMID:16602821; 1 more
- Nrip3: (TS22, RNA in situ) PMID:34321999
- Nrn1: (TS28, RT-PCR) PMID:18265009
- Nrn1l: (TS28, RNA in situ) PMID:15226823; (TS28, RT-PCR) PMID:18265009
- Nrp1: (TS23, RNA in situ) PMID:8748368; (TS23, RNA in situ) PMID:16602821; 6 more
- Nrp2: (TS23, RNA in situ) PMID:9331348; (TS23, RNA in situ) PMID:20006658; 8 more
- Nrsn1: (TS28, western) PMID:16527258; (TS28, knock-in reporter) PMID:24194600
- Nrsn2: (TS28, immunohistochemistry) PMID:16527258; (TS28, western) PMID:16527258
- Nrtn: (TS23, RNA in situ) PMID:16602821; (TS28, RNA in situ) PMID:16602821
- Nrxn1: (TS23, RNA in situ) PMID:7722633; (TS28, immunohistochemistry) PMID:19926856; 1 more
- Nrxn2: (TS23, RNA in situ) PMID:7722633
- Nsd1: (TS28, RNA in situ) PMID:15226823
- Nsd2: (TS22, RNA in situ) PMID:14681479
- Nsd3 (nuclear receptor binding SET domain protein 3): (TS28, knock-in reporter) PMID:24194600
- Nsdhl: (TS27, immunohistochemistry) PMID:19631568; (TS28, immunohistochemistry) PMID:21129721
- Nsf: (TS28, knock-in reporter) PMID:24194600; (TS23, RNA in situ) PMID:16602821; 2 more
- Nsfl1c: (TS23, RNA in situ) PMID:16602821; (TS28, RNA in situ) PMID:16602821
- Nsg1: (TS23, RNA in situ) PMID:16602821; (TS28, RNA in situ) PMID:16602821
- Nsmf: (TS28, RNA in situ) PMID:16602821; (TS28, RNA in situ) PMID:15018815; 1 more
- Nsun5: (TS28, knock-in reporter) PMID:24194600
- Nsun7: (TS28, knock-in reporter) PMID:24194600
- Nt5c (5',3'-nucleotidase, cytosolic): (TS28, knock-in reporter) PMID:24194600
- Nt5c2: (TS22, RNA in situ) PMID:14681479
- Nt5c3: (TS22, RNA in situ) PMID:14681479
- Nt5e: (TS28, RT-PCR)
- Ntan1: (TS28, RT-PCR); (TS22, RNA in situ) PMID:14681479
- Ntaq1 (N-terminal glutamine amidase 1): (TS28, knock-in reporter) PMID:24194600
- Ntf3: (TS28, northern) PMID:21787840; (TS22, RNA in situ) PMID:14681479
- Ntm: (TS28, RNA in situ) PMID:16602821; (TS22, RNA in situ) PMID:14681479; 1 more
- Ntn1: (TS27, RNA in situ) PMID:11044395; (TS24, RNA in situ) PMID:11044395; 5 more
- Ntn3: (TS23, RNA in situ) PMID:21673655
- Ntn4 (netrin 4): (TS28, RNA in situ) PMID:16602821; (TS23, RNA in situ) PMID:16602821
- Ntrk1: (TS28, knock-in reporter) PMID:24194600; (TS28, western) PMID:26115514; 1 more
- Ntrk2: (TS28, western) PMID:26115514; (TS28, RNA in situ) PMID:18760367; 6 more
- Ntrk3: (TS28, RNA in situ) PMID:8223273; (TS28, RNA in situ) PMID:16602821; 2 more
- Nts: (TS28, RNA in situ) PMID:16602821; (TS23, RNA in situ) PMID:16602821
- Ntsr1: (TS23, RNA in situ) PMID:16602821; (TS28, RNA in situ) PMID:16602821
- Nub1: (TS28, knock-in reporter) PMID:24194600
- Nucleolin (nucleolin multifunctional protein): (TS27, RNA in situ) PMID:16033648
- Nudc: (TS22, RNA in situ) PMID:14681479
- Nudt13: (TS28, knock-in reporter) PMID:24194600
- Nudt2: (TS22, RNA in situ) PMID:14681479
- Nudt21: (TS28, RNA in situ) PMID:16602821; (TS23, RNA in situ) PMID:16602821; 2 more
- Nudt5: (TS22, RNA in situ) PMID:14681479; (TS28, knock-in reporter) PMID:24194600
- Nudt9 (nudix hydrolase 9): (TS23, RNA in situ) PMID:16602821; (TS28, RNA in situ) PMID:16602821
- Nuf2: (TS22, RNA in situ) PMID:14681479
- Numb: (TS23, RNA in situ) PMID:16602821; (TS28, RNA in situ) PMID:16602821
- Numbl: (TS28, RNA in situ) PMID:11922143; (TS28, RNA in situ) PMID:16602821; 1 more
- Nup133: (TS28, knock-in reporter) PMID:24194600
- Nup37: (TS28, knock-in reporter) PMID:24194600
- Nup50: (TS23, RNA in situ) PMID:16602821; (TS28, RNA in situ) PMID:16602821
- Nup62: (TS28, knock-in reporter) PMID:24194600
- Nup88 (nucleoporin 88): (TS27, RNA in situ) PMID:16033648
- Nwd1: (TS28, immunohistochemistry) PMID:30004576; (TS27, immunohistochemistry) PMID:30004576
- Nxf1: (TS27, RNA in situ) PMID:16033648
- Nxf2: (TS27, RNA in situ) PMID:16033648; (TS28, RT-PCR) PMID:23675524
- Nxf7: (TS27, RNA in situ) PMID:16033648; (TS28, RT-PCR) PMID:23675524
- Nxn: (TS28, knock-in reporter) PMID:24194600
- Nxt1: (TS27, RNA in situ) PMID:16033648
- Oasl2: (TS28, RNA in situ) PMID:16602821; (TS23, RNA in situ) PMID:16602821
- Oat: (TS22, RNA in situ) PMID:14681479
- Oaz1: (TS28, RT-PCR)
- Ocln: (TS22, RNA in situ) PMID:14681479; (TS28, RT-PCR)
- Odc1 (ornithine decarboxylase, structural 1): (TS28, RNA in situ) PMID:16602821; (TS28, knock-in reporter) PMID:24194600; 2 more
- Ofd1: (TS28, RNA in situ) PMID:11179005
- Ogdh: (TS22, RNA in situ) PMID:14681479; (TS28, RNA in situ) PMID:16901643
- Ogfrl1: (TS25, RNA in situ) PMID:21862448; (TS23, RNA in situ) PMID:21862448
- Ogn: (TS25, RT-PCR) PMID:29623926; (TS28, knock-in reporter) PMID:24194600
- Ogt: (TS22, RNA in situ) PMID:14681479
- Oip5os1 (Opa interacting protein 5, opposite strand 1): (TS28, RT-PCR) PMID:29887379
- Olfm1: (TS23, RNA in situ) PMID:16602821; (TS28, RNA in situ) PMID:15927402; 2 more
- Olig1: (TS23, RNA in situ) PMID:16602821; (TS28, RNA in situ) PMID:16602821
- Omg: (TS24, immunohistochemistry) PMID:19892785; (TS28, immunohistochemistry) PMID:19892785
- Omp: (TS28, RNA in situ) PMID:16602821; (TS23, RNA in situ) PMID:16602821
- Oosp2: (TS23, RNA in situ) PMID:16602821; (TS28, RNA in situ) PMID:16602821
- Opalin: (TS28, immunohistochemistry) PMID:18490449
- Ophn1: (TS23, RNA in situ) PMID:16602821; (TS28, RNA in situ) PMID:16602821
- Oprd1: (TS28, RNA in situ) PMID:15226823; (TS28, RT-PCR)
- Oprk1: (TS28, RT-PCR)
- Oprl1: (TS28, RT-PCR)
- Or1e21: (TS28, RNA in situ) PMID:16602821; (TS23, RNA in situ) PMID:16602821
- Or2y7: (TS28, RNA in situ) PMID:16602821; (TS23, RNA in situ) PMID:16602821
- Or8b39: (TS23, RNA in situ) PMID:16602821; (TS28, RNA in situ) PMID:16602821
- Orai1: (TS28, knock-in reporter) PMID:24194600
- Os9: (TS22, RNA in situ) PMID:14681479
- Osbp: (TS28, RNA in situ) PMID:15226823
- Osbpl1a: (TS28, RNA in situ) PMID:16602821; (TS23, RNA in situ) PMID:16602821
- Ostf1: (TS28, western) PMID:28936620
- Ostm1: (TS28, RNA in situ) PMID:12627228; (TS27, RNA in situ) PMID:12627228
- Otp: (TS22, RNA in situ) PMID:14681479
- Otub1: (TS28, knock-in reporter) PMID:24194600
- Otud4: (TS28, knock-in reporter) PMID:24194600
- Otud6b: (TS28, knock-in reporter) PMID:24194600
- Otx1: (TS28, RNA in situ) PMID:16602821; (TS23, RNA in situ) PMID:16602821; 2 more
- Otx2: (TS23, RNA in situ) PMID:16602821; (TS22, RNA in situ) PMID:14681479; 2 more
- Ovol1: (TS28, knock-in reporter) PMID:24194600
- Oxr1: (TS28, RNA in situ) PMID:26668325
- Oxtr (oxytocin receptor): (TS28, RT-PCR) PMID:26442453
- P2rx4: (TS28, RNA in situ) PMID:16602821; (TS23, RNA in situ) PMID:16602821
- P2ry1: (TS28, RT-PCR)
- P3h4: (TS22, RNA in situ) PMID:14681479
- Pabir2: (TS23, RNA in situ) PMID:16602821; (TS28, RNA in situ) PMID:16602821
- Pabpc1: (TS28, RT-PCR) PMID:37704377; (TS28, western) PMID:37704377; 1 more
- Pabpc1l2b: (TS28, western) PMID:37704377; (TS28, RT-PCR) PMID:37704377
- Pabpc4 (poly(A) binding protein, cytoplasmic 4): (TS27, RNA in situ) PMID:16033648
- Pabpc5: (TS27, RNA in situ) PMID:16033648
- Pabpc6: (TS27, RNA in situ) PMID:16033648
- Pabpn1: (TS28, RNA in situ) PMID:16602821; (TS27, RNA in situ) PMID:16033648; 1 more
- Pacsin1: (TS28, RNA in situ) PMID:16602821; (TS23, RNA in situ) PMID:16602821
- Pacsin3: (TS28, RNA in situ) PMID:16602821; (TS23, RNA in situ) PMID:16602821
- Padi2: (TS28, immunohistochemistry) PMID:19830834; (TS28, RT-PCR) PMID:19830834; 1 more
- Pafah1b1: (TS28, RNA in situ) PMID:11231056; (TS28, RNA in situ) PMID:16602821; 2 more
- Pafah1b2: (TS28, RNA in situ) PMID:22522921; (TS22, RNA in situ) PMID:14681479; 1 more
- Pafah1b3: (TS23, RNA in situ) PMID:16602821; (TS28, RT-PCR); 3 more
- Pafah2: (TS22, RNA in situ) PMID:14681479
- Pag1: (TS27, RNA in situ) PMID:21915273; (TS28, RNA in situ) PMID:21915273
- Paics: (TS22, RNA in situ) PMID:14681479
- Pak1: (TS22, RNA in situ) PMID:14681479; (TS28, knock-in reporter) PMID:24194600; 4 more
- Pak3: (TS28, northern) PMID:10352232
- Pak4: (TS22, RNA in situ) PMID:14681479
- Pak5: (TS28, RNA in situ) PMID:14517284
- Pak6: (TS23, RNA in situ) PMID:16602821; (TS28, RNA in situ) PMID:16602821
- Palb2: (TS28, knock-in reporter) PMID:24194600
- Pank1: (TS22, RNA in situ) PMID:14681479
- Pank3: (TS22, RNA in situ) PMID:14681479; (TS28, knock-in reporter) PMID:24194600
- Pank4: (TS22, RNA in situ) PMID:14681479
- Paox: (TS23, RNA in situ) PMID:16602821; (TS28, RNA in situ) PMID:16602821
- Papola: (TS22, RNA in situ) PMID:14681479
- Papss1: (TS22, RNA in situ) PMID:14681479
- Paqr7: (TS28, knock-in reporter) PMID:24194600
- Paqr8: (TS22, RNA in situ) PMID:34321999
- Pard3: (TS28, knock-in reporter) PMID:24194600
- Pard6a: (TS28, knock-in reporter) PMID:24194600
- Parg: (TS28, knock-in reporter) PMID:24194600
- Park7: (TS23, RNA in situ) PMID:16602821; (TS28, RNA in situ) PMID:16602821
- Parp16: (TS28, knock-in reporter) PMID:24194600
- Parp2: (TS23, RNA in situ) PMID:16602821; (TS28, RNA in situ) PMID:16602821
- Parp8: (TS28, knock-in reporter) PMID:24194600
- Parp9: (TS23, RNA in situ) PMID:16602821; (TS28, RNA in situ) PMID:16602821
- Parva: (TS22, RNA in situ) PMID:14681479
- Parvb: (TS22, RNA in situ) PMID:14681479
- Patz1: (TS22, RNA in situ) PMID:14681479; (TS25, RNA in situ) PMID:22886576; 2 more
- Pax6: (TS26, immunohistochemistry) PMID:24553933; (TS28, RNA in situ) PMID:16602821; 9 more
- Paxbp1: (TS22, RNA in situ) PMID:14681479
- Pbk: (TS22, RNA in situ) PMID:14681479; (TS28, RNA in situ) PMID:15226823
- Pcbp2: (TS27, RNA in situ) PMID:16033648
- Pcbp3 (poly(rC) binding protein 3): (TS22, RNA in situ) PMID:14681479; (TS27, RNA in situ) PMID:16033648
- Pcca: (TS28, RNA in situ) PMID:15226823; (TS22, RNA in situ) PMID:14681479
- Pcdh1 (protocadherin 1): (TS28, RNA in situ) PMID:18729229
- Pcdh11x: (TS27, RNA in situ) PMID:15905963
- Pcdh12: (TS23, RNA in situ) PMID:16602821; (TS28, RNA in situ) PMID:16602821
- Pcdh17: (TS22, RNA in situ) PMID:14681479
- Pcdh19: (TS23, knock-in reporter) PMID:29301106; (TS28, western) PMID:29301106; 1 more
- Pcdh7 (protocadherin 7): (TS27, RT-PCR) PMID:29548751; (TS28, RNA in situ) PMID:29548751; 4 more
- Pcdh9: (TS28, knock-in reporter) PMID:24194600; (TS27, RNA in situ) PMID:15905963; 1 more
- Pcdha: (TS22, RNA in situ) PMID:14681479; (TS28, RNA in situ) PMID:19625505
- Pcdha10: (TS28, RNA in situ) PMID:9655502
- Pcdha11: (TS28, RNA in situ) PMID:9655502
- Pcdha12: (TS28, RNA in situ) PMID:9655502
- Pcdha4: (TS28, RNA in situ) PMID:9655502
- Pcdha5: (TS28, RNA in situ) PMID:9655502
- Pcdha6: (TS28, RNA in situ) PMID:9655502
- Pcdha7: (TS28, RNA in situ) PMID:9655502
- Pcdha9: (TS28, RNA in situ) PMID:9655502
- Pcdhb: (TS28, RNA in situ) PMID:22969705
- Pcdhb1: (TS24, RT-PCR) PMID:18279309; (TS28, RT-PCR) PMID:18279309
- Pcdhb11: (TS28, RT-PCR) PMID:18279309; (TS24, RT-PCR) PMID:18279309
- Pcdhb13: (TS24, RT-PCR) PMID:18279309; (TS28, RT-PCR) PMID:18279309
- Pcdhb15: (TS28, RNA in situ) PMID:22969705
- Pcdhb16 (protocadherin beta 16): (TS24, RT-PCR) PMID:18279309; (TS28, RT-PCR) PMID:18279309; 1 more
- Pcdhb19: (TS28, RT-PCR) PMID:18279309; (TS24, RT-PCR) PMID:18279309
- Pcdhb22: (TS24, RT-PCR) PMID:18279309; (TS28, RT-PCR) PMID:18279309
- Pcdhb3: (TS28, RT-PCR) PMID:18279309; (TS24, RT-PCR) PMID:18279309
- Pcdhb5: (TS24, RT-PCR) PMID:18279309; (TS28, RT-PCR) PMID:18279309
- Pcdhb7 (protocadherin beta 7): (TS24, RT-PCR) PMID:18279309; (TS28, RT-PCR) PMID:18279309
- Pcdhb8: (TS24, RT-PCR) PMID:18279309; (TS28, RT-PCR) PMID:18279309
- Pcdhb9: (TS28, RT-PCR) PMID:18279309; (TS24, RT-PCR) PMID:18279309
- Pcdhg: (TS28, RNA in situ) PMID:19625505; (TS22, RNA in situ) PMID:14681479
- Pcdhga1: (TS28, immunohistochemistry) PMID:15964765
- Pcdhgb1: (TS28, western) PMID:15581637
- Pcdhgb4: (TS28, immunohistochemistry) PMID:15964765
- Pcdhgc3: (TS28, immunohistochemistry) PMID:15964765
- Pcgf1: (TS28, knock-in reporter) PMID:24194600
- Pcgf2: (TS26, RNA in situ) PMID:16786585
- Pcid2: (TS28, RNA in situ) PMID:15226823
- Pck2: (TS22, RNA in situ) PMID:14681479
- Pclo: (TS23, RNA in situ) PMID:16602821; (TS28, RNA in situ) PMID:16602821
- Pcna: (TS28, immunohistochemistry) PMID:10891596; (TS28, immunohistochemistry) PMID:17175204; 3 more
- Pcnx3: (TS28, knock-in reporter) PMID:24194600
- Pcp2: (TS23, RNA in situ) PMID:16602821; (TS28, RNA in situ) PMID:16602821
- Pcp4: (TS23, RNA in situ) PMID:16602821; (TS22, RNA in situ) PMID:14681479; 2 more
- Pcp4l1: (TS28, knock-in reporter) PMID:24194600
- Pcsk1n: (TS22, RNA in situ) PMID:14681479; (TS28, RNA in situ) PMID:15226823
- Pcsk5: (TS23, RNA in situ) PMID:16354705; (TS28, RNA in situ) PMID:16354705; 1 more
- Pcx: (TS22, RNA in situ) PMID:14681479; (TS28, knock-in reporter) PMID:24194600
- Pcyt1a: (TS23, RNA in situ) PMID:16602821; (TS22, RNA in situ) PMID:14681479; 1 more
- Pcyt1b: (TS26, RT-PCR) PMID:12842190; (TS22, RNA in situ) PMID:14681479; 3 more
- Pcyt2: (TS22, RNA in situ) PMID:14681479
- Pdcd10: (TS28, RNA in situ) PMID:16455310
- Pdcd11 (programmed cell death 11): (TS27, RNA in situ) PMID:16033648
- Pde11a: (TS22, immunohistochemistry) PMID:33127481; (TS23, immunohistochemistry) PMID:33127481; 2 more
- Pde12: (TS28, knock-in reporter) PMID:24194600
- Pde1a (phosphodiesterase 1A, calmodulin-dependent): (TS22, RNA in situ) PMID:14681479
- Pde1b: (TS28, knock-in reporter); (TS22, RNA in situ) PMID:17953485; 1 more
- Pde1c: (TS23, RNA in situ) PMID:16602821; (TS28, RT-PCR); 1 more
- Pde2a: (TS28, immunohistochemistry) PMID:19506089; (TS22, RNA in situ) PMID:14681479
- Pde3b: (TS22, RNA in situ) PMID:14681479
- Pde4a: (TS22, RNA in situ) PMID:14681479
- Pde4b: (TS22, RNA in situ) PMID:14681479
- Pde4d: (TS22, RNA in situ) PMID:14681479; (TS23, RNA in situ) PMID:23587879; 1 more
- Pde4dip: (TS22, RNA in situ) PMID:14681479; (TS28, knock-in reporter) PMID:24194600
- Pde5a: (TS22, RNA in situ) PMID:14681479
- Pde6d: (TS22, RNA in situ) PMID:14681479
- Pde7a: (TS22, RNA in situ) PMID:14681479
- Pde7b: (TS28, RNA in situ) PMID:16602821; (TS23, RNA in situ) PMID:16602821
- Pde8a: (TS28, knock-in reporter) PMID:24194600
- Pde8b: (TS22, RNA in situ) PMID:14681479
- Pde9a: (TS22, RNA in situ) PMID:14681479
- Pdgfa (platelet derived growth factor, alpha): (TS22, knock-in reporter) PMID:25166724; (TS28, RT-PCR)
- Pdgfra: (TS22, RNA in situ) PMID:14681479; (TS28, RNA in situ) PMID:15226823
- Pdgfrb: (TS28, knock-in reporter) PMID:24194600
- Pdha1: (TS22, RNA in situ) PMID:14681479
- Pdia3: (TS28, RT-PCR)
- Pdk1: (TS22, RNA in situ) PMID:14681479
- Pdk3: (TS22, RNA in situ) PMID:14681479
- Pdlim5: (TS22, RNA in situ) PMID:34321999
- Pdpk1 (3-phosphoinositide dependent protein kinase 1): (TS23, RNA in situ) PMID:16602821; (TS28, RNA in situ) PMID:16602821
- Pdpn: (TS28, RNA in situ) PMID:16602821; (TS23, RNA in situ) PMID:16602821
- Pds5a: (TS22, RNA in situ) PMID:14681479
- Pds5b: (TS22, RNA in situ) PMID:14681479; (TS28, RNA in situ) PMID:17652350
- Pdss2: (TS28, knock-in reporter) PMID:24194600
- Pdx1: (TS28, RT-PCR)
- Pdxdc1: (TS23, RNA in situ) PMID:16602821; (TS28, RNA in situ) PMID:16602821
- Pdxk: (TS22, RNA in situ) PMID:14681479
- Pdxp: (TS22, RNA in situ) PMID:14681479
- Pdyn: (TS28, RNA in situ) PMID:16602821
- Pdzd8: (TS28, RNA in situ) PMID:15226823; (TS28, knock-in reporter) PMID:24194600
- Pdzk1ip1: (TS23, RNA in situ) PMID:16602821; (TS28, RNA in situ) PMID:16602821
- Pea15a: (TS28, western) PMID:7861130
- Pecam1: (TS28, RNA in situ) PMID:16602821; (TS23, RNA in situ) PMID:16602821; 1 more
- Peg10: (TS27, RNA in situ) PMID:16033648
- Peg12: (TS23, RNA in situ) PMID:21267068
- Peg3: (TS28, knock-in reporter) PMID:10195900
- Pemt: (TS23, RNA in situ) PMID:16602821; (TS28, RNA in situ) PMID:16602821
- Penk: (TS28, RNA in situ) PMID:16602821; (TS28, RT-PCR); 1 more
- Pepd: (TS28, RT-PCR)
- Per1: (TS28, western) PMID:41501308; (TS23, RNA in situ) PMID:16602821; 1 more
- Per2: (TS22, RNA in situ) PMID:14681479; (TS23, RNA in situ) PMID:16602821; 1 more
- Pes1: (TS28, knock-in reporter) PMID:24194600
- Pex14: (TS22, RNA in situ) PMID:14681479
- Pfas: (TS22, RNA in situ) PMID:14681479
- Pfdn5: (TS28, knock-in reporter) PMID:24194600
- Pfdn6: (TS28, knock-in reporter) PMID:24194600
- Pfkfb2: (TS22, RNA in situ) PMID:14681479
- Pfkfb4: (TS23, RNA in situ) PMID:16602821; (TS22, RNA in situ) PMID:14681479; 1 more
- Pfkl: (TS22, RNA in situ) PMID:14681479
- Pfkm: (TS22, RNA in situ) PMID:14681479
- Pfkp: (TS22, RNA in situ) PMID:14681479
- Pgam1: (TS22, RNA in situ) PMID:14681479
- Pgam2: (TS22, RNA in situ) PMID:14681479
- Pgbd5: (TS22, RNA in situ) PMID:24180413
- Pgcka1: (TS23, RNA in situ) PMID:21267068; (TS22, RNA in situ) PMID:34321999
- Pgf: (TS26, immunohistochemistry) PMID:26646502
- Pgghg: (TS28, RNA in situ) PMID:15226823
- Pgk1: (TS22, RNA in situ) PMID:14681479
- Pgrmc1: (TS22, RNA in situ) PMID:14681479
- Phactr1: (TS28, western) PMID:28803787; (TS27, RNA in situ) PMID:22766235; 2 more
- Phactr3 (phosphatase and actin regulator 3): (TS27, RNA in situ) PMID:22766235; (TS28, RNA in situ) PMID:22766235
- Phactr4: (TS23, RNA in situ) PMID:16602821; (TS28, RNA in situ) PMID:16602821
- Phb2: (TS22, RNA in situ) PMID:14681479
- Phc1: (TS22, RNA in situ) PMID:14681479
- Phc2: (TS27, RNA in situ) PMID:15580621
- Phc3: (TS26, RNA in situ) PMID:16786585
- Phf2: (TS22, RNA in situ) PMID:14681479
- Phf21a: (TS28, RNA in situ) PMID:22770980
- Phf24: (TS28, RNA in situ) PMID:16602821; (TS28, knock-in reporter) PMID:24194600; 1 more
- Phf3: (TS23, RNA in situ) PMID:16602821; (TS28, RNA in situ) PMID:16602821
- Phf6: (TS27, RNA in situ) PMID:17698420; (TS28, RNA in situ) PMID:17698420
- Phf8: (TS28, RT-PCR) PMID:16199551; (TS28, RNA in situ) PMID:16199551
- Phgdh: (TS22, RNA in situ) PMID:14681479
- Phip: (TS23, RNA in situ) PMID:16602821; (TS28, RNA in situ) PMID:16602821
- Phkg2: (TS28, knock-in reporter) PMID:24194600
- Phlpp2: (TS28, RNA in situ) PMID:15226823
- Phpt1: (TS22, RNA in situ) PMID:14681479; (TS28, immunohistochemistry) PMID:19396692
- Pi4k2a: (TS28, knock-in reporter) PMID:19581584; (TS22, RNA in situ) PMID:14681479
- Pi4ka: (TS22, RNA in situ) PMID:14681479
- Pibf1: (TS28, knock-in reporter) PMID:24194600
- Pigf: (TS22, RNA in situ) PMID:14681479
- Pigh (phosphatidylinositol glycan anchor biosynthesis, class H): (TS28, knock-in reporter) PMID:24194600
- Pigk: (TS22, RNA in situ) PMID:14681479
- Pign: (TS28, RNA in situ) PMID:16602821; (TS23, RNA in situ) PMID:16602821
- Pigq: (TS22, RNA in situ) PMID:14681479; (TS28, knock-in reporter) PMID:24194600
- Pigs: (TS22, RNA in situ) PMID:14681479
- Pik3c2b: (TS22, RNA in situ) PMID:14681479
- Pik3c2g: (TS28, RNA in situ) PMID:15226823
- Pik3r1: (TS23, RNA in situ) PMID:16602821; (TS22, RNA in situ) PMID:14681479; 1 more
- Pik3r3: (TS22, RNA in situ) PMID:14681479
- Pik3r5: (TS28, RNA in situ) PMID:15226823
- Pink1: (TS28, knock-in reporter) PMID:24194600; (TS25, RNA in situ) PMID:20068297; 3 more
- Pink1os: (TS27, RNA in situ) PMID:20068297; (TS28, RNA in situ) PMID:20068297
- Pinx1: (TS27, RNA in situ) PMID:16033648
- Pip4k2a: (TS22, RNA in situ) PMID:14681479
- Pip4k2b: (TS23, RNA in situ) PMID:21267068; (TS22, RNA in situ) PMID:14681479
- Pip4k2c: (TS28, knock-in reporter) PMID:24194600
- Pip5k1a: (TS22, RNA in situ) PMID:14681479
- Pip5k1c: (TS28, western) PMID:22243752; (TS28, knock-in reporter) PMID:24194600; 1 more
- Pipox: (TS22, RNA in situ) PMID:14681479
- Pisd: (TS22, RNA in situ) PMID:14681479; (TS28, RNA in situ) PMID:16602821; 1 more
- Pitpnc1: (TS28, RNA in situ) PMID:12562526; (TS28, RNA in situ) PMID:16602821; 2 more
- Pitpnm1: (TS23, RNA in situ) PMID:16602821; (TS28, RNA in situ) PMID:16602821
- Pitpnm2: (TS23, RNA in situ) PMID:16602821; (TS28, RNA in situ) PMID:16602821
- Pitrm1: (TS23, RNA in situ) PMID:19877269
- Pitx1: (TS22, RNA in situ) PMID:14681479
- Piwil2: (TS27, RNA in situ) PMID:16033648
- Pkd1: (TS28, RNA in situ) PMID:15226823; (TS28, RNA in situ) PMID:16602821; 2 more
- Pkd2: (TS23, RNA in situ) PMID:16602821; (TS28, RNA in situ) PMID:16602821
- Pkia: (TS22, RNA in situ) PMID:14681479; (TS28, RT-PCR)
- Pkib: (TS28, RT-PCR)
- Pklr: (TS22, RNA in situ) PMID:14681479
- Pkm: (TS22, RNA in situ) PMID:14681479
- Pkn1: (TS28, knock-in reporter) PMID:24194600
- Pkp4: (TS28, knock-in reporter) PMID:24194600
- Pla2g12a: (TS22, RNA in situ) PMID:14681479
- Pla2g2c: (TS28, RT-PCR)
- Pla2g2d: (TS28, knock-in reporter) PMID:24194600
- Pla2g2e: (TS22, RNA in situ) PMID:14681479
- Pla2g4b: (TS22, RNA in situ) PMID:14681479
- Pla2g4c: (TS28, RNA in situ) PMID:16602821; (TS23, RNA in situ) PMID:16602821
- Pla2g4e: (TS22, RNA in situ) PMID:14681479
- Pla2g5: (TS22, RNA in situ) PMID:14681479
- Pla2g7: (TS28, RNA in situ) PMID:24154525; (TS22, RNA in situ) PMID:14681479
- Pla2r1 (phospholipase A2 receptor 1): (TS28, RNA in situ) PMID:16602821; (TS23, RNA in situ) PMID:16602821
- Plac9 (placenta specific 9): (TS23, RNA in situ) PMID:21267068
- Plagl1: (TS26, RNA in situ) PMID:11578877; (TS28, RNA in situ) PMID:16602821; 1 more
- Plcb1: (TS22, RNA in situ) PMID:14681479; (TS28, RT-PCR)
- Plcb3: (TS22, RNA in situ) PMID:14681479
- Plcb4: (TS22, RNA in situ) PMID:14681479
- Plcd3: (TS28, western) PMID:21187285; (TS22, RNA in situ) PMID:14681479
- Plcd4 (phospholipase C, delta 4): (TS28, knock-in reporter) PMID:24194600
- Plcg1: (TS28, RT-PCR); (TS22, RNA in situ) PMID:14681479; 1 more
- Plcl2: (TS22, RNA in situ) PMID:14681479
- Plcxd2: (TS28, RNA in situ) PMID:16602821; (TS22, RNA in situ) PMID:14681479; 1 more
- Plcz1 (phospholipase C, zeta 1): (TS22, RNA in situ) PMID:14681479
- Pld1: (TS22, RNA in situ) PMID:14681479
- Pld2: (TS22, RNA in situ) PMID:14681479; (TS23, RNA in situ) PMID:21267068
- Pld3: (TS22, RNA in situ) PMID:14681479
- Plekha3: (TS28, knock-in reporter) PMID:24194600
- Plekhb1: (TS23, RNA in situ) PMID:16602821; (TS28, RNA in situ) PMID:16602821
- Plk1: (TS22, RNA in situ) PMID:14681479
- Plk3: (TS23, RNA in situ) PMID:16602821; (TS28, RNA in situ) PMID:16602821
- Plod1: (TS22, RNA in situ) PMID:14681479
- Plod2: (TS22, RNA in situ) PMID:14681479
- Plp1: (TS28, immunohistochemistry) PMID:10493736; (TS28, RNA in situ) PMID:9717712; 4 more
- Plp2: (TS23, RNA in situ) PMID:16602821; (TS28, RNA in situ) PMID:16602821
- Plpp1 (phospholipid phosphatase 1): (TS22, RNA in situ) PMID:14681479
- Plpp3: (TS28, RNA in situ) PMID:24154525; (TS22, RNA in situ) PMID:14681479; 1 more
- Plppr1: (TS27, RT-PCR) PMID:23506325; (TS23, RNA in situ) PMID:16144631; 8 more
- Plppr5: (TS28, western) PMID:35496908; (TS27, western) PMID:35496908; 1 more
- Pls3: (TS28, RNA in situ) PMID:21862448; (TS25, RNA in situ) PMID:21862448; 1 more
- Plxna1: (TS28, RNA in situ) PMID:16602821; (TS23, RNA in situ) PMID:16602821
- Plxna3: (TS28, RNA in situ) PMID:16602821; (TS27, RNA in situ) PMID:11683995; 2 more
- Plxna4: (TS23, RNA in situ) PMID:12591607
- Plxnb1: (TS22, RNA in situ) PMID:14681479
- Plxnb2: (TS22, RNA in situ) PMID:14681479
- Plxnc1: (TS23, RNA in situ) PMID:16602821; (TS28, RNA in situ) PMID:16602821; 2 more
- Pmel: (TS22, RNA in situ) PMID:14681479
- Pmepa1: (TS28, knock-in reporter) PMID:24194600
- Pmf1: (TS28, RNA in situ) PMID:15226823
- Pml: (TS28, RT-PCR)
- Pmm1: (TS28, RNA in situ) PMID:16115222; (TS25, RNA in situ) PMID:16115222; 1 more
- Pmm2: (TS22, RNA in situ) PMID:14681479; (TS28, RNA in situ) PMID:16115222; 1 more
- Pmpcb: (TS28, knock-in reporter) PMID:24194600
- Pnck: (TS27, RT-PCR) PMID:17056143; (TS28, RT-PCR) PMID:17056143; 4 more
- Pnisr: (TS28, RNA in situ) PMID:15226823
- Pnkd: (TS23, RNA in situ) PMID:16602821; (TS28, RNA in situ) PMID:16602821
- Pnliprp1: (TS22, RNA in situ) PMID:14681479
- Pnmt: (TS28, knock-in reporter) PMID:24194600
- Pno1: (TS28, RNA in situ) PMID:23029399; (TS27, RNA in situ) PMID:16033648
- Pnoc: (TS28, RT-PCR); (TS23, RNA in situ) PMID:16602821; 1 more
- Pnp: (TS22, RNA in situ) PMID:14681479
- Pnpo: (TS22, RNA in situ) PMID:14681479
- Pnpt1 (polyribonucleotide nucleotidyltransferase 1): (TS27, RNA in situ) PMID:16033648
- Pnrc1: (TS22, RNA in situ) PMID:14681479
- Podn: (TS28, knock-in reporter) PMID:24194600
- Podxl: (TS22, RNA in situ) PMID:14681479; (TS26, RNA in situ) PMID:15661640
- Pofut2: (TS22, RNA in situ) PMID:14681479
- Pofut3: (TS23, RNA in situ) PMID:16602821; (TS28, RNA in situ) PMID:16602821
- Pogz: (TS25, immunohistochemistry) PMID:31430754; (TS23, immunohistochemistry) PMID:31430754
- Pola2 (polymerase (DNA directed), alpha 2): (TS22, RNA in situ) PMID:14681479
- Pold1: (TS22, RNA in situ) PMID:14681479
- Pold2: (TS28, knock-in reporter) PMID:24194600
- Pold3: (TS22, RNA in situ) PMID:14681479; (TS28, RNA in situ) PMID:16602821; 1 more
- Poldip3: (TS28, RNA in situ) PMID:15226823
- Pole: (TS22, RNA in situ) PMID:14681479
- Pole3: (TS22, RNA in situ) PMID:14681479
- Pole4: (TS22, RNA in situ) PMID:14681479
- Polr1a: (TS28, knock-in reporter) PMID:24194600; (TS22, RNA in situ) PMID:14681479
- Polr1b: (TS27, RNA in situ) PMID:16033648
- Polr1c: (TS22, RNA in situ) PMID:14681479
- Polr1d: (TS22, RNA in situ) PMID:14681479
- Polr1g: (TS28, knock-in reporter) PMID:24194600
- Polr2a (polymerase (RNA) II (DNA directed) polypeptide A): (TS22, RNA in situ) PMID:14681479
- Polr2b: (TS22, RNA in situ) PMID:14681479
- Polr2g: (TS22, RNA in situ) PMID:14681479
- Polr2h: (TS22, RNA in situ) PMID:14681479
- Polr2i: (TS22, RNA in situ) PMID:14681479
- Polr2j: (TS22, RNA in situ) PMID:14681479
- Polr2l: (TS22, RNA in situ) PMID:14681479
- Polr3e: (TS22, RNA in situ) PMID:14681479
- Polr3f: (TS22, RNA in situ) PMID:14681479
- Polr3h: (TS22, RNA in situ) PMID:14681479
- Polr3k: (TS28, RNA in situ) PMID:15226823; (TS22, RNA in situ) PMID:14681479
- Pom121: (TS28, knock-in reporter) PMID:24194600
- Pomc: (TS25, RNA in situ) PMID:29316344
- Pomgnt1: (TS22, RNA in situ) PMID:14681479
- Pon2: (TS28, knock-in reporter) PMID:24194600; (TS28, RT-PCR)
- Pon3: (TS28, RT-PCR)
- Por: (TS22, RNA in situ) PMID:14681479
- Porcn: (TS23, RNA in situ) PMID:21267068
- Postn: (TS26, immunohistochemistry) PMID:18040074; (TS24, immunohistochemistry) PMID:18040074
- Pou2af1: (TS28, RT-PCR)
- Pou2f2: (TS28, RNA in situ) PMID:1550677
- Pou3f1: (TS25, RNA in situ) PMID:23863479; (TS26, RNA in situ) PMID:10729342; 1 more
- Pou3f2: (TS22, RNA in situ) PMID:14681479
- Pou3f3: (TS25, immunohistochemistry) PMID:23863479; (TS22, RNA in situ) PMID:14681479
- Pou3f4: (TS23, RNA in situ) PMID:16602821; (TS28, RNA in situ) PMID:16602821
- Pou4f1: (TS28, RNase protection) PMID:7904822
- Pou5f1: (TS28, RNA in situ) PMID:16602821; (TS23, RNA in situ) PMID:16602821
- Pou6f1: (TS28, RNA in situ) PMID:16602821; (TS23, RNA in situ) PMID:16602821
- Ppa1: (TS22, RNA in situ) PMID:14681479
- Ppard: (TS28, knock-in reporter)
- Ppargc1a: (TS27, RNA in situ) PMID:16033648
- Ppargc1b: (TS27, RNA in situ) PMID:16033648
- Ppat: (TS22, RNA in situ) PMID:14681479
- Ppcdc: (TS22, RNA in situ) PMID:14681479
- Ppfia1: (TS28, RNA in situ) PMID:16602821; (TS23, RNA in situ) PMID:16602821; 1 more
- Ppfia2 (protein tyrosine phosphatase, receptor type, f polypeptide (PTPRF), interacting protein (liprin), alpha 2): (TS28, knock-in reporter) PMID:24194600; (TS28, western) PMID:21618221; 1 more
- Ppfia3: (TS28, immunohistochemistry) PMID:21618221; (TS28, western) PMID:21618221
- Ppfia4: (TS28, western) PMID:21618221; (TS28, RNA in situ) PMID:16602821; 2 more
- Ppfibp1: (TS28, RNA in situ) PMID:16602821; (TS23, RNA in situ) PMID:16602821
- Ppih: (TS23, RNA in situ) PMID:16602821; (TS28, RNA in situ) PMID:16602821
- Ppil1: (TS28, RNA in situ) PMID:15226823
- Ppil4: (TS27, RNA in situ) PMID:16033648
- Ppm1e: (TS23, RNA in situ) PMID:16602821; (TS28, RNA in situ) PMID:16602821
- Ppm1f: (TS28, knock-in reporter)
- Ppm1g: (TS28, RT-PCR); (TS28, knock-in reporter)
- Ppm1n: (TS28, RNA in situ) PMID:16602821; (TS23, RNA in situ) PMID:16602821
- Ppox: (TS28, RT-PCR); (TS22, RNA in situ) PMID:14681479
- Ppp1cc: (TS28, RNA in situ) PMID:16602821; (TS23, RNA in situ) PMID:16602821
- Ppp1r11: (TS28, RNA in situ) PMID:16602821; (TS23, RNA in situ) PMID:16602821
- Ppp1r16b: (TS23, RNA in situ) PMID:16602821; (TS28, RNA in situ) PMID:16602821
- Ppp1r1b (protein phosphatase 1, regulatory inhibitor subunit 1B): (TS23, RNA in situ) PMID:16602821; (TS28, RNA in situ) PMID:16602821
- Ppp1r26: (TS28, knock-in reporter) PMID:24194600
- Ppp1r35: (TS28, knock-in reporter) PMID:24194600
- Ppp1r9b: (TS28, RNA in situ) PMID:14550532; (TS28, RNA in situ) PMID:16602821; 4 more
- Ppp2ca: (TS22, RNA in situ) PMID:14681479
- Ppp2cb: (TS23, RNA in situ) PMID:16602821; (TS28, knock-in reporter) PMID:24194600; 1 more
- Ppp2r1a: (TS22, RNA in situ) PMID:14681479
- Ppp2r2d: (TS28, RNA in situ) PMID:16602821; (TS23, RNA in situ) PMID:16602821
- Ppp2r5a: (TS28, RNA in situ) PMID:15226823
- Ppp2r5c: (TS28, RNA in situ) PMID:16602821; (TS23, RNA in situ) PMID:16602821
- Ppp3ca: (TS23, RNA in situ) PMID:21267068
- Ppp4r1: (TS28, RNA in situ) PMID:16602821; (TS23, RNA in situ) PMID:16602821
- Ppp4r3b: (TS23, RNA in situ) PMID:16602821; (TS28, RNA in situ) PMID:16602821
- Ppp6c: (TS28, RNA in situ) PMID:16602821; (TS23, RNA in situ) PMID:16602821
- Ppp6r2: (TS23, RNA in situ) PMID:16602821; (TS28, knock-in reporter) PMID:24194600; 1 more
- Pprc1: (TS27, RNA in situ) PMID:16033648
- Ppt1: (TS22, RNA in situ) PMID:14681479
- Ppt2: (TS28, knock-in reporter) PMID:24194600
- Pptc7: (TS28, knock-in reporter) PMID:24194600
- Pqbp1: (TS26, RNA in situ) PMID:16190883; (TS27, RNA in situ) PMID:16190883; 1 more
- Pram1: (TS28, knock-in reporter) PMID:24194600
- Prc1: (TS26, RNA in situ) PMID:10727870; (TS22, RNA in situ) PMID:14681479
- Prdm8: (TS22, immunohistochemistry) PMID:19616129; (TS28, immunohistochemistry) PMID:19616129; 3 more
- Prdx1: (TS22, RNA in situ) PMID:14681479
- Prdx2: (TS22, RNA in situ) PMID:14681479; (TS28, RT-PCR)
- Prdx3 (peroxiredoxin 3): (TS28, RT-PCR); (TS22, RNA in situ) PMID:14681479
- Prdx6: (TS22, RNA in situ) PMID:14681479
- Prdx6b: (TS22, RNA in situ) PMID:14681479
- Prex1: (TS22, RNA in situ) PMID:15858067; (TS25, RNA in situ) PMID:15858067; 2 more

Structure: hippocampus
Identifier: EMAPA:32845
Parent terms: part of telencephalon; part of hippocampal formation
Child terms with annotated genes: hippocampus marginal layer (8); hippocampus ventricular layer (30); hippocampus region (623); fimbria hippocampus (45); hippocampus layer (362); hippocampus alveus (4)
